# chitin deposition: increased (chitin)

Organism: Saccharomyces cerevisiae S288C
Source: Saccharomyces Genome Database phenotype annotations

Genes whose perturbation gives this phenotype (7):
- CDC21 (thymidylate synthase): conditional, homozygous diploid, elevated temperature (37°C), increased accumulation of chitin relative to other cell wall components PMID:6223209
- CDC28 (cyclin-dependent serine/threonine-protein kinase CDC28): conditional, homozygous diploid, elevated temperature (37°C), increased accumulation of chitin relative to other cell wall components PMID:6223209
- CDC4 (SCF ubiquitin ligase complex subunit CDC4): conditional, homozygous diploid, elevated temperature (37°C), increased accumulation of chitin relative to other cell wall components PMID:6223209
- CDC24 (Rho family guanine nucleotide exchange factor CDC24): conditional, classical genetics, elevated temperature (37°C), increased accumulation of chitin relative to other cell wall components PMID:6223209; conditional, homozygous diploid, elevated temperature (37°C), increased accumulation of chitin relative to other cell wall components PMID:6223209
- CDC13 (telomere-binding protein CDC13): reduction of function, homozygous diploid, elevated temperature (37°C), increased accumulation of chitin relative to other cell wall components PMID:6223209
- CDC7 (serine/threonine protein kinase CDC7): conditional, homozygous diploid, elevated temperature (37°C), increased accumulation of chitin relative to other cell wall components PMID:6223209
- CDC3 (septin CDC3): conditional, homozygous diploid, elevated temperature (37°C), increased accumulation of chitin relative to other cell wall components PMID:6223209

Parent terms: is a chitin deposition: increased
